Relations of Homo sapiens PSMD7 in curated interaction databases, through Pathway Commons

PSMD7 interacts with AAK1 (IntAct/BioGRID) [PMID 32707033]; ABCF1 (BioGRID) [PMID 22863883]; ABRAXAS2 (IntAct) [PMID 19214193]; ACOX3 (BioGRID) [PMID 35831314]; ACTC1 (BioGRID) [PMID 30890647]; ACTR2 (BioGRID) [PMID 26344197]; ADRM1 (IntAct/BioGRID) [PMID 19615732, 22863883, 24811749, 26186194, 27114451, 28514442 and 2 more]; AHCY (IntAct) [PMID 28877994]; AKIRIN2 (BioGRID) [PMID 34711951]; ANKZF1 (BioGRID) [PMID 35271311]; AR (BioGRID) [PMID 32814769]; ARFGEF2 (BioGRID) [PMID 35831314]; ARL4C (BioGRID) [PMID 35844135]; ATXN3 (IntAct/BioGRID/HPRD) [PMID 12944474, 30455355, 32814053]; ATXN7 (BioGRID) [PMID 11734547]; AURKB (IntAct/BioGRID) [PMID 32707033]; BABAM1 (IntAct) [PMID 19214193]; BAG1 (BioGRID) [PMID 33961781]; BAP1 (IntAct/BioGRID) [PMID 27705803, 35446349]; BIRC3 (BioGRID) [PMID 30948266]; BRAT1 (IntAct/BioGRID) [PMID 26186194, 28514442, 33961781]; BRCA1 (BioGRID) [PMID 26831064]; CAD (BioGRID) [PMID 35831314]; CALM1 (BioGRID) [PMID 35271311]; CALM2 (BioGRID) [PMID 35271311].
PSMD7 interacts with CALM3 (BioGRID) [PMID 35271311]; CCDC22 (IntAct/BioGRID) [PMID 26186194, 28514442, 33961781]; CCDC74A (BioGRID) [PMID 33961781]; CCDC74B (IntAct/BioGRID) [PMID 26186194, 28514442, 33961781]; CCDC92 (IntAct/BioGRID) [PMID 28514442, 33961781]; CCND1 (BioGRID) [PMID 19767775]; CDR2 (IntAct/BioGRID) [PMID 26186194, 28514442, 33961781]; CENPE (BioGRID) [PMID 26344197]; CFTR (IntAct/BioGRID) [PMID 26618866, 31324722]; CHMP5 (BioGRID) [PMID 35831314]; CISD1 (BioGRID) [PMID 26344197]; CLEC16A (BioGRID) [PMID 36538041]; CNOT9 (BioGRID) [PMID 29395067]; CNTRL (IntAct/BioGRID) [PMID 26638075]; COPS2 (IntAct) [PMID 19214193]; COPS3 (IntAct) [PMID 19214193]; COPS4 (IntAct) [PMID 19214193]; COPS5 (IntAct) [PMID 19214193]; COPS6 (IntAct) [PMID 19214193]; COPS7A (IntAct) [PMID 19214193]; COPS8 (IntAct) [PMID 19214193]; COX5B (BioGRID) [PMID 26344197]; CSNK2A2 (BioGRID) [PMID 35271311]; CTNNB1 (BioGRID) [PMID 30323974]; CTPS1 (BioGRID) [PMID 35831314].
PSMD7 interacts with CTTN (IntAct) [PMID 28877994]; CUL3 (BioGRID) [PMID 35563538]; DCTN1 (IntAct/BioGRID) [PMID 26638075]; DDB1 (IntAct) [PMID 19214193]; DDI1 (BioGRID) [PMID 27114451]; DDI2 (BioGRID) [PMID 27114451]; DDRGK1 (BioGRID) [PMID 32807901]; DHRS9 (HPRD) [PMID 14743216]; DLD (IntAct/BioGRID) [PMID 29128334]; DNAJC30 (BioGRID) [PMID 33957083]; DUSP15 (IntAct/BioGRID) [PMID 28330616]; DUSP4 (IntAct/BioGRID) [PMID 31980649]; DYNC1H1 (BioGRID) [PMID 35831314]; E2F1 (BIND) [PMID 12808131]; ECPAS (IntAct/BioGRID) [PMID 24811749, 35271311]; EGLN3 (BioGRID) [PMID 26972000]; EIF4G1 (BioGRID) [PMID 35831314]; ELOC (BioGRID) [PMID 35831314]; EP300 (BioGRID) [PMID 33742100]; EWSR1 (BioGRID) [PMID 24999758]; EXOSC10 (BioGRID) [PMID 29395067]; FBF1 (IntAct/BioGRID) [PMID 26638075]; FBL (IntAct/BioGRID) [PMID 29568061]; FBXO6 (BioGRID) [PMID 22268729]; FGD5 (BioGRID) [PMID 33762435].
PSMD7 interacts with FKBP8 (BioGRID) [PMID 17573772]; FZR1 (BioGRID) [PMID 33306668]; GBF1 (BioGRID) [PMID 35831314]; GOLGA4 (BioGRID) [PMID 35831314]; HCFC1 (BioGRID) [PMID 26344197]; HEXIM1 (BioGRID) [PMID 29845934]; HMGN5 (BioGRID) [PMID 35271311]; HNF4A (BIND) [PMID 14988562]; HSD17B10 (IntAct/BioGRID) [PMID 29128334]; HSP90B1 (BioGRID) [PMID 35831314]; HSPA9 (BioGRID) [PMID 35831314]; HSPH1 (BioGRID) [PMID 35831314]; HTR1A (BioGRID) [PMID 35199941]; HTT (IntAct/BioGRID) [PMID 25959826, 32814053]; HUWE1 (IntAct/BioGRID) [PMID 19214193, 25147182]; IKBKE (IntAct) [PMID 17353931]; IMPDH2 (BioGRID) [PMID 35831314]; INTU (IntAct/BioGRID) [PMID 27173435]; IPO5 (BioGRID) [PMID 35831314]; ISG15 (BioGRID) [PMID 34599178]; ITSN2 (BioGRID) [PMID 32203420]; JUN (IntAct) [PMID 25609649]; KCMF1 (BioGRID) [PMID 22863883]; KCNQ1 (HPRD) [PMID 14743216]; KIF5B (BioGRID) [PMID 35831314].
PSMD7 interacts with KLC1 (BioGRID) [PMID 35831314]; KLF16 (IntAct/BioGRID) [PMID 35140242]; KLF8 (IntAct/BioGRID) [PMID 35140242]; KTN1 (IntAct/BioGRID) [PMID 19615732, 26186194, 28514442, 33961781]; L1TD1 (IntAct) [PMID 25702638]; L3MBTL1 (IntAct/BioGRID) [PMID 27705803]; LARP1 (BioGRID) [PMID 35831314]; LARP7 (BioGRID) [PMID 29845934]; LINC01554 (BioGRID) [PMID 30809309]; LMNA (IntAct/BioGRID) [PMID 29568061]; LRRC15 (IntAct/BioGRID) [PMID 26186194, 28514442, 33961781]; MAF (BioGRID) [PMID 32842143]; MAPK6 (IntAct/BioGRID) [PMID 26972000]; MAPT (IntAct) [PMID 35063084]; MAX (BIND/IntAct) [PMID 12808131, 20195357]; MBD2 (BioGRID) [PMID 35831314]; MCFD2 (BioGRID) [PMID 26344197]; MCMBP (BioGRID) [PMID 35831314]; MED23 (IntAct/BioGRID) [PMID 25281560]; MED4 (IntAct/BioGRID) [PMID 25281560]; MEPCE (BioGRID) [PMID 29845934]; MFN2 (BioGRID) [PMID 32877691]; MID1 (BioGRID) [PMID 26748699]; MOB3C (BioGRID) [PMID 37536630]; MPG (IntAct) [PMID 17353931].
PSMD7 interacts with MRPS16 (BioGRID) [PMID 26344197]; MTCH1 (BioGRID) [PMID 26344197]; MTM1 (BioGRID) [PMID 28675297]; MYC (BIND/BioGRID) [PMID 12808131, 29467282, 35013218]; MYCN (BioGRID) [PMID 35013218]; MYH9 (BioGRID) [PMID 35831314]; NAA40 (BioGRID) [PMID 33916271]; NABP2 (BioGRID) [PMID 33961781]; NACC1 (BioGRID) [PMID 17699672]; NAPA (IntAct) [PMID 28877994]; NAPG (IntAct) [PMID 28877994]; NCAPD2 (BioGRID) [PMID 35831314]; NCAPH (BioGRID) [PMID 35271311]; NDEL1 (IntAct) [PMID 31413325]; NDUFV1 (BioGRID) [PMID 26344197]; NFX1 (BioGRID) [PMID 31059266]; NOS2 (BioGRID) [PMID 23438482]; NPHP1 (IntAct/BioGRID) [PMID 26638075]; NR2C2 (BioGRID) [PMID 30463901]; NTRK1 (BioGRID) [PMID 25921289]; OBSL1 (BioGRID) [PMID 31343991]; ODF1 (IntAct/BioGRID) [PMID 28514442]; OFD1 (IntAct/BioGRID) [PMID 26638075]; OTUB1 (BioGRID) [PMID 35831314]; P2RY6 (IntAct/BioGRID) [PMID 30833792].
PSMD7 interacts with PAAF1 (IntAct/BioGRID) [PMID 17353931, 19214193, 26186194, 26344197, 28514442, 33961781 and 2 more]; PDZD8 (BioGRID) [PMID 35271311]; PHGDH (IntAct) [PMID 28877994]; PLEKHA4 (BioGRID) [PMID 31091453]; PLEKHA7 (IntAct) [PMID 28877994]; POLR1G (BioGRID) [PMID 35831314]; POMK (IntAct/BioGRID) [PMID 32707033]; PPP2R1A (BioGRID) [PMID 35831314]; PRC1 (BioGRID) [PMID 31586073]; PREX1 (IntAct/BioGRID) [PMID 32203420]; PRKAR2A (BioGRID) [PMID 35831314]; PRKN (BioGRID) [PMID 23503661, 35256949]; PRNP (BioGRID) [PMID 36543142]; PSMA1 (IntAct/BioGRID) [PMID 19349280, 19490896, 22939629, 26344197, 29636472, 30479383 and 1 more]; PSMA2 (IntAct/BioGRID) [PMID 19193609, 22939629, 26344197, 29636472, 30479383, 35271311 and 1 more]; PSMA3 (IntAct/BioGRID) [PMID 22939629, 26344197, 29636472, 30479383, 35831314]; PSMA4 (IntAct/DIP/BioGRID) [PMID 19581590, 22939629, 26344197, 29636472, 30479383, 35271311 and 1 more]; PSMA5 (IntAct/BioGRID) [PMID 22939629, 26344197, 29636472, 30479383, 35271311, 35831314]; PSMA6 (IntAct/DIP/BioGRID) [PMID 19581590, 22939629, 26344197, 29636472, 30479383, 35831314]; PSMA7 (IntAct/BioGRID) [PMID 15221960, 19214193, 22939629, 26344197, 29636472, 30479383 and 1 more]; PSMA8 (BioGRID) [PMID 22939629]; PSMB1 (IntAct/BioGRID) [PMID 22939629, 26344197, 28514442, 29636472, 30479383, 33961781 and 2 more]; PSMB2 (IntAct/BioGRID) [PMID 22939629, 26344197, 29636472, 30479383, 35831314]; PSMB3 (IntAct/BioGRID) [PMID 22939629, 26344197, 28514442, 29636472, 30479383, 33961781 and 1 more]; PSMB4 (IntAct/BioGRID) [PMID 22939629, 26344197, 29636472, 30479383, 35831314].
PSMD7 interacts with PSMB5 (IntAct/BioGRID/HPRD) [PMID 14743216, 22939629, 26344197, 29636472, 30479383, 35831314]; PSMB6 (IntAct/BioGRID) [PMID 22939629, 26344197, 29636472, 30479383, 35831314]; PSMB7 (IntAct/BioGRID) [PMID 22939629, 26344197, 29636472, 30479383, 35831314]; PSMB8 (BioGRID) [PMID 26344197, 35831314]; PSMB9 (IntAct/BioGRID) [PMID 26186194, 28514442, 30833792, 33961781]; PSMC1 (IntAct/BioGRID/HPRD) [PMID 6188845, 14743216, 19214193, 19490896, 19615732, 22863883 and 11 more]; PSMC2 (IntAct/BioGRID/HPRD) [PMID 14743216, 19214193, 19490896, 19615732, 22863883, 22939629 and 6 more]; PSMC3 (IntAct/BioGRID/HPRD) [PMID 14743216, 19214193, 19490896, 19615732, 22939629, 24811749 and 8 more]; PSMC4 (IntAct/BioGRID) [PMID 17353931, 19214193, 19490896, 19615732, 22863883, 22939629 and 11 more]; PSMC5 (IntAct/BioGRID) [PMID 19214193, 19490896, 19615732, 22863883, 22939629, 24811749 and 8 more]; PSMC6 (IntAct/BioGRID) [PMID 19490896, 19615732, 22863883, 22939629, 24811749, 26344197 and 4 more]; PSMD1 (IntAct/BioGRID) [PMID 19214193, 19490896, 19615732, 22863883, 22939629, 26186194 and 9 more]; PSMD10 (IntAct/BioGRID) [PMID 17353931, 19214193, 19615732, 22939629, 26186194, 26344197 and 3 more]; PSMD11 (IntAct/BioGRID) [PMID 19214193, 19615732, 22863883, 22939629, 24811749, 26186194 and 7 more]; PSMD12 (IntAct/BioGRID/HPRD) [PMID 14743216, 19214193, 19615732, 22863883, 22939629, 24811749 and 10 more]; PSMD13 (IntAct/BioGRID/HPRD) [PMID 14743216, 17353931, 19615732, 22863883, 22939629, 24811749 and 10 more]; PSMD14 (IntAct/BioGRID) [PMID 17323924, 19214193, 19615732, 20656689, 22863883, 22939629 and 16 more]; PSMD2 (IntAct/BioGRID) [PMID 19214193, 19490896, 19615732, 22939629, 26186194, 26344197 and 7 more]; PSMD3 (IntAct/BioGRID) [PMID 18775730, 19214193, 19615732, 22863883, 22939629, 24811749 and 10 more]; PSMD4 (IntAct/BioGRID) [PMID 19615732, 22863883, 22939629, 24811749, 26186194, 26344197 and 8 more]; PSMD5 (IntAct/BioGRID) [PMID 19214193, 19490896, 22939629, 26344197, 28514442, 33961781 and 1 more]; PSMD6 (IntAct/BioGRID/HPRD) [PMID 14743216, 17353931, 19214193, 19615732, 22863883, 22939629 and 11 more]; PSMD8 (IntAct/BioGRID) [PMID 19615732, 22863883, 22939629, 24811749, 26186194, 26344197 and 6 more]; PSMD9 (BioGRID) [PMID 26344197, 33961781, 35831314]; PSME1 (BioGRID) [PMID 35831314].
PSMD7 interacts with PSME2 (BioGRID) [PMID 22939629, 35831314]; PSME3 (IntAct) [PMID 24811749]; PSMG2 (BioGRID) [PMID 26344197]; PTEN (BioGRID) [PMID 31685992]; PTPN2 (BioGRID) [PMID 28675297]; PTPN6 (IntAct/BioGRID) [PMID 28330616]; RAB1A (IntAct/HPRD) [PMID 16169070]; RACGAP1 (IntAct/BioGRID) [PMID 32203420]; RAD23A (BioGRID) [PMID 19013454]; RAD23B (BioGRID) [PMID 27114451, 34512150]; RECQL4 (BioGRID) [PMID 29229926]; REX1BD (IntAct/BioGRID) [PMID 26186194, 28514442, 33961781]; RGPD5 (BioGRID) [PMID 26186194]; RGPD6 (BioGRID) [PMID 26186194]; RNF11 (BioGRID) [PMID 23751493]; RNF20 (IntAct/BioGRID) [PMID 19214193, 26186194, 28514442, 33961781]; RPGRIP1L (IntAct/BioGRID) [PMID 26638075]; RPN1 (IntAct) [PMID 24811749, 28877994]; RPN2 (IntAct/BioGRID) [PMID 24811749, 36168628]; RPRD1B (IntAct) [PMID 28877994]; RPS13 (BioGRID) [PMID 22863883]; RPS27A (DIP) [PMID 19581590]; RPSA (IntAct) [PMID 28877994]; RRBP1 (IntAct) [PMID 28877994]; RSPRY1 (IntAct) [PMID 28877994].
PSMD7 interacts with SAFB (IntAct) [PMID 28877994]; SDC4 (IntAct) [PMID 28877994]; SEC13 (IntAct) [PMID 28877994]; SEC23A (IntAct) [PMID 28877994]; SEC23B (IntAct) [PMID 28877994]; SEC24C (IntAct) [PMID 28877994]; SEH1L (IntAct) [PMID 28877994]; SEM1 (IntAct/BioGRID) [PMID 16239144, 18775730, 24811749, 27342858, 30479383]; SEMA7A (IntAct) [PMID 28877994]; SEPHS1 (IntAct) [PMID 28877994]; SEPTIN2 (IntAct) [PMID 28877994]; SEPTIN7 (IntAct) [PMID 28877994]; SERF2 (HPRD) [PMID 14743216]; SERPINH1 (IntAct) [PMID 28877994]; SET (IntAct) [PMID 28877994]; SETD1A (IntAct) [PMID 28877994]; SF1 (IntAct) [PMID 28877994]; SF3A1 (BioGRID) [PMID 22939629]; SFPQ (IntAct) [PMID 28877994]; SGF29 (IntAct) [PMID 28877994]; SGTA (IntAct) [PMID 28877994]; SH3GL1 (IntAct) [PMID 28877994]; SH3KBP1 (IntAct) [PMID 28877994]; SHARPIN (BioGRID) [PMID 28775156]; SHKBP1 (IntAct) [PMID 28877994].
PSMD7 interacts with SIPA1L3 (IntAct) [PMID 28877994]; SLBP (IntAct) [PMID 28877994]; SLC16A11 (IntAct) [PMID 28666119]; SLC2A4 (BioGRID/HPRD) [PMID 16396496]; SMG7 (BioGRID) [PMID 29395067]; SMN1 (IntAct) [PMID 28877994]; SMN2 (IntAct) [PMID 28877994]; SMS (BioGRID) [PMID 35831314]; SMTN (IntAct) [PMID 28877994]; SNRNP200 (IntAct) [PMID 24811749]; SNRNP70 (IntAct) [PMID 28877994]; SNW1 (IntAct) [PMID 28877994]; SNX20 (IntAct/BioGRID) [PMID 28514442]; SNX9 (IntAct) [PMID 28877994]; SORBS1 (IntAct) [PMID 28877994]; SORBS2 (IntAct) [PMID 28877994]; SOX2 (BioGRID) [PMID 34732716]; SPINT1 (IntAct) [PMID 28877994]; SPTAN1 (IntAct) [PMID 28877994]; SPTBN1 (IntAct/BioGRID) [PMID 28877994, 35831314]; SQSTM1 (IntAct) [PMID 28877994]; SRC (IntAct) [PMID 28877994]; SRRM2 (IntAct) [PMID 28877994]; SRRT (IntAct) [PMID 28877994]; SRXN1 (BioGRID) [PMID 22939629].
PSMD7 interacts with SSR1 (IntAct) [PMID 28877994]; STAMBP (BioGRID) [PMID 26344197]; STIP1 (BioGRID) [PMID 33239621]; STK24 (IntAct/BioGRID) [PMID 32707033]; STK32C (IntAct/BioGRID) [PMID 32707033]; STOML2 (IntAct) [PMID 28877994]; STON2 (IntAct) [PMID 28877994]; SWSAP1 (IntAct) [PMID 31665741]; SYNCRIP (BioGRID) [PMID 22863883]; SYVN1 (IntAct/BioGRID) [PMID 22119785]; TAF1 (BIND) [PMID 12808131]; TGM2 (BioGRID) [PMID 35831314]; TIPARP (BioGRID) [PMID 35439318]; TMEM31 (BioGRID) [PMID 33961781]; TMPRSS2 (BioGRID) [PMID 34709727]; TNKS1BP1 (BioGRID) [PMID 35831314]; TOMM40 (BioGRID) [PMID 26344197]; TOMM70 (IntAct) [PMID 36217030]; TP53 (IntAct/BioGRID) [PMID 35140242]; TRAF6 (IntAct/DIP/BioGRID/HPRD) [PMID 14743216, 17353931]; TRIM11 (IntAct/BioGRID) [PMID 26186194, 28514442, 33961781]; TRIM5 (BioGRID) [PMID 22078707]; TRIM67 (BioGRID) [PMID 36215168]; TST (BioGRID) [PMID 22939629]; TTC3 (IntAct) [PMID 35914814].
PSMD7 interacts with TXNL1 (BioGRID) [PMID 19349280]; UBA52 (DIP) [PMID 19581590]; UBAC1 (BioGRID) [PMID 16227581]; UBB (IntAct/DIP) [PMID 19581590, 30479383]; UBC (DIP/BioGRID) [PMID 16196087, 19581590, 28190767, 34642328, 36114200]; UBE2M (BioGRID) [PMID 28581483]; UBE3A (BioGRID) [PMID 22645313, 29426014, 30257870]; UBLCP1 (IntAct/BioGRID) [PMID 27880917, 28539385]; UBQLN1 (BioGRID) [PMID 27114451]; UBQLN2 (IntAct/BioGRID) [PMID 24811749, 27114451, 30442662]; UCHL5 (IntAct/BioGRID) [PMID 18922472, 19490896, 19615732, 22863883, 26186194, 28514442 and 3 more]; UFD1 (BioGRID) [PMID 22939629]; UFL1 (BioGRID) [PMID 32807901]; USP14 (IntAct/BioGRID) [PMID 19615732, 22939629, 26344197, 29581427, 30425250, 31740976]; USP15 (BioGRID) [PMID 19615732, 26186194, 28276505]; USP20 (IntAct/BioGRID) [PMID 19615732]; USP9Y (IntAct) [PMID 19214193]; VCP (BioGRID) [PMID 35831314]; VIM (BioGRID/HPRD) [PMID 15383276]; VIRMA (BioGRID) [PMID 29507755]; VPS53 (IntAct/BioGRID) [PMID 26186194, 28514442, 33961781]; YWHAH (IntAct/BioGRID) [PMID 36931259]; ZNF598 (BioGRID) [PMID 28685749]; ZRANB1 (BioGRID) [PMID 35944360].
PSMD7 is in a complex with ADRM1 (IntAct) [PMID 14681455, 19489727, 29636472]; PSMA1 (IntAct/CORUM) [PMID 11676531, 14681455, 19489727, 29636472]; PSMA2 (IntAct/CORUM) [PMID 11676531, 14681455, 19489727, 29636472]; PSMA3 (IntAct/CORUM) [PMID 11676531, 14681455, 19489727, 29636472]; PSMA4 (IntAct/CORUM) [PMID 11676531, 14681455, 19489727, 29636472]; PSMA5 (IntAct/CORUM) [PMID 11676531, 14681455, 19489727, 29636472]; PSMA6 (IntAct/CORUM) [PMID 11676531, 14681455, 19489727, 29636472]; PSMA7 (IntAct/CORUM) [PMID 11676531, 14681455, 19489727, 29636472]; PSMB1 (IntAct/CORUM) [PMID 11676531, 14681455, 19489727, 29636472]; PSMB2 (IntAct/CORUM) [PMID 11676531, 14681455, 19489727, 29636472]; PSMB3 (IntAct/CORUM) [PMID 11676531, 14681455, 19489727, 29636472]; PSMB4 (IntAct/CORUM) [PMID 11676531, 14681455, 19489727, 29636472]; PSMB5 (IntAct/CORUM) [PMID 11676531, 14681455, 19489727, 29636472]; PSMB6 (IntAct/CORUM) [PMID 11676531, 14681455, 19489727, 29636472]; PSMB7 (IntAct/CORUM) [PMID 11676531, 14681455, 19489727, 29636472]; PSMC1 (IntAct/CORUM) [PMID 9148964, 11676531, 14681455, 19489727, 29636472]; PSMC2 (IntAct/CORUM) [PMID 9148964, 11676531, 14681455, 19489727, 29636472]; PSMC3 (IntAct/CORUM) [PMID 9148964, 11676531, 14681455, 19489727, 29636472]; PSMC4 (IntAct/CORUM) [PMID 9148964, 11676531, 14681455, 19489727, 29636472]; PSMC5 (IntAct/CORUM) [PMID 9148964, 11676531, 14681455, 19489727, 29636472]; PSMC6 (IntAct/CORUM) [PMID 9148964, 11676531, 14681455, 19489727, 29636472]; PSMD1 (IntAct/CORUM) [PMID 9148964, 11676531, 14681455, 19489727, 29636472]; PSMD10 (CORUM) [PMID 9148964, 11676531]; PSMD11 (IntAct/CORUM) [PMID 9148964, 11676531, 14681455, 19489727, 29636472]; PSMD12 (IntAct/CORUM) [PMID 9148964, 11676531, 14681455, 19489727, 29636472].
PSMD7 is in a complex with PSMD13 (IntAct/CORUM) [PMID 9148964, 11676531, 14681455, 19489727, 29636472]; PSMD14 (IntAct/CORUM) [PMID 9148964, 11676531, 14681455, 19489727, 29636472]; PSMD2 (IntAct/CORUM) [PMID 9148964, 11676531, 14681455, 19489727, 29636472]; PSMD3 (IntAct/CORUM) [PMID 9148964, 11676531, 14681455, 19489727, 29636472]; PSMD4 (IntAct/CORUM) [PMID 9148964, 11676531, 14681455, 19489727, 29636472]; PSMD5 (CORUM) [PMID 9148964, 11676531]; PSMD6 (IntAct/CORUM) [PMID 9148964, 11676531, 14681455, 19489727, 29636472]; PSMD8 (IntAct/CORUM) [PMID 9148964, 11676531, 14681455, 19489727, 29636472]; PSMD9 (CORUM) [PMID 9148964, 11676531]; PSME1 (CORUM) [PMID 11676531]; PSME2 (CORUM) [PMID 11676531]; SEM1 (IntAct) [PMID 14681455, 19489727, 29636472].